cystic fibrosis
Danio rerio, Alliance of Genome Resources disease annotations

A syndrome that is characterized by the buildup of thick, sticky mucus that can damage many organs.

Identifier: DOID:1485
Synonyms: CF; CFM1; cystic fibrosis of pancreas; fibrocystic disease of pancreas; mucoviscidosis; pancreas fibrocystic disease
Parent terms: is a autosomal recessive disease; is a syndrome; is a pancreas disease; is a intestinal obstruction; is a lung disease; is a Infant, Newborn, Diseases
Evidence codes: IEA electronic annotation; TAS traceable author statement

Associated genes (121):
- cxcl8b.3 (C-X-C motif chemokine ligand 8b, tandem duplicate 3): marker via orthology, IEA based on CXCL1 (Hsa)
- il6 (interleukin 6 (interferon, beta 2)): marker via orthology, IEA based on IL6 (Hsa)
- il1fma (interleukin-1 family member A): marker via orthology, IEA based on IL1RN (Hsa)
- ptgs2b (prostaglandin-endoperoxide synthase 2b): implicated via orthology, IEA based on PTGS2 (Hsa)
- ccl35.1 (chemokine (C-C motif) ligand 35, duplicate 1): marker via orthology, IEA based on CCL4 (Hsa)
- ccl38.6 (chemokine (C-C motif) ligand 38, duplicate 6): marker via orthology, IEA based on CCL11 (Hsa), CCL2 (Hsa)
- il13 (interleukin 13): marker via orthology, IEA based on IL13 (Hsa)
- pparaa (peroxisome proliferator-activated receptor alpha a): marker via orthology, IEA based on PPARA (Hsa)
- zgc:174260 (zgc:174260): implicated via orthology, IEA based on SERPINA3 (Hsa)
- cxcr3.2 (C-X-C motif chemokine receptor 3, tandem duplicate 2): marker via orthology, IEA based on CXCR3 (Hsa)
- il17a/f3 (interleukin 17a/f3): marker via orthology, IEA based on IL17A (Hsa)
- gstt1b (glutathione S-transferase theta 1b): implicated via orthology, IEA based on GSTT1 (Hsa)
- cftr (CF transmembrane conductance regulator): implicated, TAS PMID:32849617; TAS (scu101) PMID:32574800; TAS (sh540) PMID:32849617; 4 more | implicated via orthology, IEA based on CFTR (Hsa); IEA based on CFTR (Hsa), Cftr (Mmu), Cftr (Rno) | marker via orthology, IEA based on CFTR (Hsa)
- zgc:113828 (zgc:113828): implicated via orthology, IEA based on SERPINA3 (Hsa)
- lepb (leptin b): marker via orthology, IEA based on LEP (Hsa)
- tnfb (tumor necrosis factor b (TNF superfamily, member 2)): implicated via orthology, IEA based on LTA (Hsa), TNF (Hsa) | marker via orthology, IEA based on TNF (Hsa)
- pparab (peroxisome proliferator-activated receptor alpha b): marker via orthology, IEA based on PPARA (Hsa)
- tlr5a (toll-like receptor 5a): marker via orthology, IEA based on TLR5 (Hsa) | implicated via orthology, IEA based on TLR5 (Hsa)
- abcb11b (ATP binding cassette subfamily B member 11b): implicated via orthology, IEA based on STE6 (Sce)
- hsp70l (heat shock cognate 70-kd protein, like): implicated via orthology, IEA based on HSPA1A (Hsa)
- cxcr3.1 (C-X-C motif chemokine receptor 3, tandem duplicate 1): marker via orthology, IEA based on CXCR3 (Hsa)
- slc9a3.2 (solute carrier family 9 member A3, tandem duplicate 2): implicated via orthology, IEA based on SLC9A3 (Hsa)
- cxcr3.3 (chemokine (C-X-C motif) receptor 3, tandem duplicate 3): marker via orthology, IEA based on CXCR3 (Hsa)
- serpina1 (serpin peptidase inhibitor, clade A (alpha-1 antiproteinase, antitrypsin), member 1): implicated via orthology, IEA based on SERPINA3 (Hsa)
- hspd1 (heat shock protein family D (Hsp60) member 1): marker via orthology, IEA based on HSPD1 (Hsa)
- il17a/f1 (interleukin 17a/f1): marker via orthology, IEA based on IL17A (Hsa)
- edn1 (endothelin 1): marker via orthology, IEA based on EDN1 (Hsa)
- faslg (Fas ligand (TNF superfamily, member 6)): marker via orthology, IEA based on FASLG (Hsa)
- slc6a14 (solute carrier family 6 member 14): implicated via orthology, IEA based on SLC6A14 (Hsa)
- tgfb1b (transforming growth factor, beta 1b): marker via orthology, IEA based on TGFB1 (Hsa)
- chia.1 (chitinase, acidic.1): implicated via orthology, IEA based on CHIT1 (Hsa)
- tlr5b (toll-like receptor 5b): implicated via orthology, IEA based on TLR5 (Hsa) | marker via orthology, IEA based on TLR5 (Hsa)
- mpx (myeloid-specific peroxidase): implicated via orthology, IEA based on MPO (Hsa)
- plekhg6 (pleckstrin homology and RhoGEF domain containing G6): implicated via orthology, IEA based on PLEKHG6 (Hsa)
- clca1 (chloride channel accessory 1): marker via orthology, IEA based on CLCA1 (Hsa)
- abcc4 (ATP binding cassette subfamily C member 4 (PEL blood group)): implicated via orthology, IEA based on Cftr (Dme)
- mhc1zja (major histocompatibility complex class I ZJA): implicated via orthology, IEA based on HFE (Hsa) | marker via orthology, IEA based on HLA-G (Hsa)
- chia.5 (chitinase, acidic.5): implicated via orthology, IEA based on CHIT1 (Hsa)
- ins (preproinsulin): marker via orthology, IEA based on INS (Hsa)
- chia.4 (chitinase, acidic.4): implicated via orthology, IEA based on CHIT1 (Hsa)
- mhc1uma (major histocompatibility complex class I UMA): marker via orthology, IEA based on HLA-G (Hsa) | implicated via orthology, IEA based on HFE (Hsa)
- abcb5 (ATP binding cassette subfamily B member 5): implicated via orthology, IEA based on STE6 (Sce)
- clcn2b (chloride voltage-gated channel 2b): implicated via orthology, IEA based on Clcn2 (Rno)
- nos2b (nitric oxide synthase 2b, inducible): marker via orthology, IEA based on NOS2 (Hsa)
- tnfa (tumor necrosis factor a (TNF superfamily, member 2)): marker via orthology, IEA based on TNF (Hsa) | implicated via orthology, IEA based on LTA (Hsa), TNF (Hsa)
- mhc1zfa (major histocompatibility complex class I ZFA): implicated via orthology, IEA based on HFE (Hsa) | marker via orthology, IEA based on HLA-G (Hsa)
- ptgs2a (prostaglandin-endoperoxide synthase 2a): implicated via orthology, IEA based on PTGS2 (Hsa)
- gc (GC vitamin D binding protein): marker via orthology, IEA based on GC (Hsa)
- si:ch211-186e20.7 (si:ch211-186e20.7): implicated via orthology, IEA based on SERPINA3 (Hsa)
- chia.2 (chitinase, acidic.2): implicated via orthology, IEA based on CHIT1 (Hsa)
- adrb1 (adrenoceptor beta 1): marker via orthology, IEA based on ADRB1 (Hsa)
- clcn2a (chloride voltage-gated channel 2a): implicated via orthology, IEA based on Clcn2 (Rno)
- lta (lymphotoxin alpha (TNF superfamily, member 1)): implicated via orthology, IEA based on LTA (Hsa)
- muc2.1 (mucin 2.1): marker via orthology, IEA based on MUC2 (Hsa)
- tgfb1a (transforming growth factor, beta 1a): marker via orthology, IEA based on TGFB1 (Hsa)
- mmp9 (matrix metallopeptidase 9): marker via orthology, IEA based on MMP9 (Hsa)
- igf1 (insulin like growth factor 1): marker via orthology, IEA based on IGF1 (Hsa)
- ctss2.1 (cathepsin S, ortholog2, tandem duplicate 1): marker via orthology, IEA based on CTSS (Hsa)
- mhc1zba (major histocompatibility complex class I ZBA): implicated via orthology, IEA based on HFE (Hsa) | marker via orthology, IEA based on HLA-G (Hsa)
- adrb2a (adrenoceptor beta 2, surface a): implicated via orthology, IEA based on ADRB2 (Hsa)
- serpina7 (serpin peptidase inhibitor, clade A (alpha-1 antiproteinase, antitrypsin), member 7): implicated via orthology, IEA based on SERPINA3 (Hsa)
- hsp70.1 (heat shock cognate 70-kd protein, tandem duplicate 1): implicated via orthology, IEA based on HSPA1A (Hsa)
- havcr2 (hepatitis A virus cellular receptor 2): marker via orthology, IEA based on HAVCR2 (Hsa)
- ptx3b (pentraxin 3, long b): implicated via orthology, IEA based on PTX3 (Hsa)
- hbl2 (hexose-binding lectin 2): implicated via orthology, IEA based on MBL2 (Hsa)
- lepa (leptin a): marker via orthology, IEA based on LEP (Hsa)
- il1b (interleukin 1, beta): marker via orthology, IEA based on IL1B (Hsa) | implicated via orthology, IEA based on IL1B (Hsa)
- mhc1zea (major histocompatibility complex class I ZEA): implicated via orthology, IEA based on HFE (Hsa) | marker via orthology, IEA based on HLA-G (Hsa)
- ptx3a (pentraxin 3, long a): implicated via orthology, IEA based on PTX3 (Hsa)
- tlr4ba (toll-like receptor 4b, duplicate a): marker via orthology, IEA based on TLR4 (Hsa)
- sftpbb (surfactant protein Bb): marker via orthology, IEA based on SFTPB (Hsa)
- clcn2c (chloride voltage-gated channel 2c): implicated via orthology, IEA based on Clcn2 (Rno)
- mbl2 (mannose binding lectin 2): marker via orthology, IEA based on SFTPD (Hsa) | implicated via orthology, IEA based on MBL2 (Hsa)
- igfbp3 (insulin like growth factor binding protein 3): marker via orthology, IEA based on IGFBP3 (Hsa)
- hbba2 (hemoglobin, beta adult 2): implicated via orthology, IEA based on HBB (Hsa)
- edem3 (ER degradation enhancing alpha-mannosidase like protein 3): implicated via orthology, IEA based on MNL1 (Sce)
- tnfrsf1a (tumor necrosis factor receptor superfamily, member 1a): implicated via orthology, IEA based on TNFRSF1A (Hsa)
- hbl4 (hexose-binding lectin 4): implicated via orthology, IEA based on MBL2 (Hsa)
- mhc1uba (major histocompatibility complex class I UBA): marker via orthology, IEA based on HLA-G (Hsa) | implicated via orthology, IEA based on HFE (Hsa)
- nos2a (nitric oxide synthase 2a, inducible): marker via orthology, IEA based on NOS2 (Hsa)
- adrb3b (adrenoceptor beta 3b): marker via orthology, IEA based on ADRB3 (Hsa)
- ccl38.1 (chemokine (C-C motif) ligand 38, duplicate 1): marker via orthology, IEA based on CCL2 (Hsa)
- hsp70.3 (heat shock cognate 70-kd protein, tandem duplicate 3): implicated via orthology, IEA based on HSPA1A (Hsa)
- ctss2.2 (cathepsin S, ortholog 2, tandem duplicate 2): marker via orthology, IEA based on CTSS (Hsa)
- adrb2b (adrenoceptor beta 2, surface b): implicated via orthology, IEA based on ADRB2 (Hsa)
- abcc5 (ATP binding cassette subfamily C member 5): implicated via orthology, IEA based on YOR1 (Sce)
- bglap (bone gamma-carboxyglutamate protein): marker via orthology, IEA based on BGLAP (Hsa)
- ccr11.1 (chemokine (C-C motif) receptor 11.1): marker via orthology, IEA based on CCR3 (Hsa)
- mhc1zca (major histocompatibility complex class I ZCA): implicated via orthology, IEA based on HFE (Hsa) | marker via orthology, IEA based on HLA-G (Hsa)
- slc9a3.1 (solute carrier family 9 member A3, tandem duplicate 1): implicated via orthology, IEA based on SLC9A3 (Hsa)
- hspa1b (heat shock protein family A (Hsp70) member 1B): implicated via orthology, IEA based on HSPA1A (Hsa)
- clca5.2 (chloride channel accessory 5, tandem duplicate 2): marker via orthology, IEA based on CLCA1 (Hsa)
- tlr9 (toll-like receptor 9): implicated via orthology, IEA based on TLR9 (Hsa)
- fas (Fas cell surface death receptor): implicated via orthology, IEA based on FAS (Hsa)
- insb (preproinsulin b): marker via orthology, IEA based on INS (Hsa)
- si:cabz01093077.1 (si:cabz01093077.1): marker via orthology, IEA based on CCR3 (Hsa)
- mif (macrophage migration inhibitory factor): implicated via orthology, IEA based on MIF (Hsa)
- zgc:174259 (zgc:174259): implicated via orthology, IEA based on SERPINA3 (Hsa)
- epx (eosinophil peroxidase): implicated via orthology, IEA based on MPO (Hsa)
- ctss1 (cathepsin S, ortholog 1): marker via orthology, IEA based on CTSS (Hsa)
- cd40lg (CD40 ligand): marker via orthology, IEA based on CD40LG (Hsa)
- gstm.1 (glutathione S-transferase mu, tandem duplicate 1): implicated via orthology, IEA based on GSTM1 (Hsa); IEA based on GSTM1 (Hsa), GSTM3 (Hsa)
- ccl35.2 (chemokine (C-C motif) ligand 35, duplicate 2): marker via orthology, IEA based on CCL4 (Hsa)
- csf3r (colony stimulating factor 3 receptor): marker via orthology, IEA based on CSF3R (Hsa)
- cyp1a (cytochrome P450, family 1, subfamily A): implicated via orthology, IEA based on CYP1A1 (Hsa)
- sftpba (surfactant protein Ba): marker via orthology, IEA based on SFTPB (Hsa)
- gstm.2 (glutathione S-transferase mu tandem duplicate 2): implicated via orthology, IEA based on GSTM1 (Hsa), GSTM3 (Hsa); IEA based on GSTM1 (Hsa)
- c5 (complement C5): marker via orthology, IEA based on C5 (Hsa)
- ctssl (cathepsin S, like): marker via orthology, IEA based on CTSS (Hsa)
- serpina1l (serine (or cysteine) proteinase inhibitor, clade A (alpha-1 antiproteinase, antitrypsin), member 1, like): implicated via orthology, IEA based on SERPINA3 (Hsa)
- hmox1a (heme oxygenase 1a): marker via orthology, IEA based on HMOX1 (Hsa)
- hmox1b (heme oxygenase 1b): marker via orthology, IEA based on HMOX1 (Hsa)
- muc5d (mucin 5d): marker via orthology, IEA based on MUC5AC (Hsa), MUC5B (Hsa)
- gclc (glutamate-cysteine ligase, catalytic subunit): implicated via orthology, IEA based on GCLC (Hsa)
- chia.3 (chitinase, acidic.3): implicated via orthology, IEA based on CHIT1 (Hsa)
- nos1 (nitric oxide synthase 1 (neuronal)): implicated via orthology, IEA based on NOS1 (Hsa)
- gstt1a (glutathione S-transferase theta 1a): implicated via orthology, IEA based on GSTT1 (Hsa)
- mhc1zda (major histocompatibility complex class I ZDA): marker via orthology, IEA based on HLA-G (Hsa) | implicated via orthology, IEA based on HFE (Hsa)
- bglapl (bone gamma-carboxyglutamate (gla) protein, like): marker via orthology, IEA based on BGLAP (Hsa)
- adrb3a (adrenoceptor beta 3a): marker via orthology, IEA based on ADRB3 (Hsa)
- hbl1 (hexose-binding lectin 1): implicated via orthology, IEA based on MBL2 (Hsa)
